GO Biological Process 2026
Organism: Homo sapiens
Source: Enrichr
Each entry lists genes annotated to a Gene Ontology biological process.

APOA1, CD36, LDLR, SCARB1, STARD4, STARD5 (Cholesterol Import (GO:0070508))
ARG1, DDAH1, NOS1, NOS2, NOS3, OAT (L-arginine Catabolic Process (GO:0006527))
SLC22A2, SLC47A1, SLC7A1, SLC7A2, SLC7A3 (L-arginine Import Across Plasma Membrane (GO:0097638))
SLC1A1, SLC1A2, SLC1A3, SLC1A4, SLC1A5, SLC1A6 (L-aspartate Import Across Plasma Membrane (GO:0140009))
SLC1A1, SLC1A2, SLC1A3, SLC1A4, SLC1A5, SLC1A6 (L-aspartate Transmembrane Transport (GO:0070778))
CTNS, SLC1A4, SLC3A1, SLC7A11, SLC7A9 (L-cystine Transport (GO:0015811))
FOLH1, GLS, GLS2, GLUD1, GLUD2 (L-glutamate Biosynthetic Process (GO:0097054))
SLC1A1, SLC1A2, SLC1A3, SLC1A4, SLC1A6 (L-glutamate Import Across Plasma Membrane (GO:0098712))
CTSL, HCAR2, IL6, IRF3, PLEKHO2 (Inflammatory Cell Apoptotic Process (GO:0006925))
CRMP1, DPYD, DPYS, DPYSL2, DPYSL3, DPYSL4, DPYSL5 (Nucleobase Catabolic Process (GO:0046113))
AMDHD1, CARNMT1, CARNS1, HAL, HDC, HNMT, UROC1 (L-histidine Catabolic Process (GO:0006548))
ADTRP, BMP5, CD300A, HMOX1, HOXA7, SLAMF8, SLIT2 (Negative Regulation of Leukocyte Migration (GO:0002686))
AUH, HMGCL, HMGCLL1, IVD, MCCC1, MCCC2 (L-leucine Catabolic Process (GO:0006552))
AUH, HMGCL, HMGCLL1, IVD, MCCC1, MCCC2 (L-leucine Metabolic Process (GO:0006551))
SLC25A15, SLC25A2, SLC25A29, SLC66A1, SLC7A1, SLC7A2, SLC7A3 (L-lysine Transmembrane Transport (GO:1903401))
SLC25A15, SLC25A2, SLC25A29, SLC66A1, SLC7A1, SLC7A2 (L-lysine Transport (GO:1902022))
BHMT, BHMT2, MTHFD1, MTHFR, MTR, MTRR, NIT2 (L-methionine Biosynthetic Process (GO:0071265))
ADI1, MAT1A, MSRA, MTHFD1, MTHFR, MTR, MTRR, SMS (L-methionine Metabolic Process (GO:0006555))
SLC25A15, SLC25A2, SLC25A29, SLC7A1, SLC7A2, SLC7A3 (L-ornithine Transmembrane Transport (GO:1903352))
FAH, GSTZ1, HGD, IL4I1, PAH, TAT (L-phenylalanine Catabolic Process (GO:0006559))
FAH, GSTZ1, HGD, IL4I1, PAH, TAT (L-phenylalanine Metabolic Process (GO:0006558))
ALDH18A1, NOXRED1, PYCR1, PYCR2, PYCR3 (L-proline Biosynthetic Process (GO:0055129))
AGXT, CBS, SDS, SDSL, SHMT1, SHMT2 (L-serine Catabolic Process (GO:0006565))
ACMSD, AFMID, IDO1, IDO2, IL4I1, KMO, KYNU, TDO2 (L-tryptophan Catabolic Process (GO:0006569))
FAH, HGD, HPD, IL4I1, TAT (L-tyrosine Catabolic Process (GO:0006572))
ATP23, ATP5F1D, ATPAF1, ATPAF2, FMC1, OXA1L, TMEM242, TMEM70 (Mitochondrial Proton-Transporting ATP Synthase Complex Assembly (GO:0033615))
DAO, DDC, GCH1, SNCA, TGFB2, TH (Dopamine Biosynthetic Process (GO:0042416))
BMP7, CD44, IL1B, JAM2, RAC2, S100A8, S100A9, SEMA4D (Leukocyte Aggregation (GO:0070486))
CASP7, CTSL, HCAR2, IL6, IRF3, PLEKHO2 (Leukocyte Apoptotic Process (GO:0071887))
ALOX5, FFAR2, MDK, NINJ1, PTN, SLAMF8 (Leukocyte Chemotaxis Involved in Inflammatory Response (GO:0002232))
GGT1, GGT5, GGT6, GGT7, GGTA1, GGTLC1, GGTLC2, GGTLC3 (Leukotriene D4 Biosynthetic Process (GO:1901750))
CYP4F12, CYP4F2, CYP4F3, DPEP1, DPEP2 (Leukotriene Catabolic Process (GO:0036100))
ABCC1, ABCC10, ABCC11, ABCC2, ABCC3, ABCC4, ABCC6 (Leukotriene Transport (GO:0071716))
CHKA, KAT5, PLIN2, PLIN3, PNPLA2, PRKAA1, PRKAA2 (Lipid Droplet Disassembly (GO:1905691))
CIDEA, CIDEB, CIDEC, LDAH, PNPLA2 (Lipid Droplet Fusion (GO:0160077))
ANK3, KCNE1, KCNE2, KCNE3, KCNQ1, KCNRG, VAMP2 (Regulation of Delayed Rectifier Potassium Channel Activity (GO:1902259))
ALOX12B, APOE, ATG7, PORCN, UGCG (Lipoprotein Biosynthetic Process (GO:0042158))
APOC2, APOE, APP, CTSD, MTTP, NPC1L1, OLR1 (Lipoprotein Metabolic Process (GO:0042157))
ALOX12, ALOX15, ALOX15B, CYP4F3, PTGR1 (Lipoxin A4 Metabolic Process (GO:2001302))
ABCD1, ACADL, ADTRP, AIG1, CYP4F12, CYP4F2, CYP4F3, GLYATL2 (Long-chain Fatty Acid Catabolic Process (GO:0042758))
